Organism: Rattus norvegicus
Source: Rat Genome Database, Mammalian Phenotype annotations

Genes whose perturbation gives this phenotype (1):
- Dnd1 (DND microRNA-mediated repression inhibitor 1): PMID:22655094

Phenotype: ovary cyst
presence of one or more fluid-filled membranous sacs within the ovary
Identifier: MP:0002016
Synonyms: cystic ovaries; cystic ovary; ovarian cyst; ovarian cysts; ovary cysts
Parent terms: is a abnormal ovary morphology; is a abnormal cyst
